syndromic X-linked intellectual disorder Lujan-Fryns-type
Xenopus laevis, Alliance of Genome Resources disease annotations

A syndromic X-linked intellectual disability that is characterized by a tall, marfanoid stature, distinct facial dysmorphism and behavioral problems and that has material basis in hemizygous mutation in the MED12 gene on chromosome Xq13. Opitz-Kaveggia syndrome is an allelic disorder with an overlapping phenotype.

Identifier: DOID:0080985
Synonyms: Lujan-Fryns syndrome; Lujan syndrome; Marfanoid habitus, mild general hypotonia, hypernasal voice, normal testicular size, and distinct craniofacial anomalies; MRXSLF; syndromic X-linked intellectual developmental disorder, Lujan-Fryns type; X-Linked Intellectual Deficit with Marfanoid Habitus
Parent terms: is a syndromic X-linked intellectual disability; is a X-linked recessive disease; is a Marfan syndrome; is a Craniofacial Abnormalities
Evidence codes: IEA electronic annotation

Associated genes (1):
- med12.L (mediator complex subunit 12 L homeolog): implicated via orthology, IEA based on MED12 (Hsa)
